Organism: Homo sapiens
Source: Enrichr library Rare Diseases AutoRIF ARCHS4 Predictions
Set type: genes associated with a disease
Resource: https://amp.pharm.mssm.edu/geneshot/

Genes (200):
ADAMTS7 ADGRL2 AFDN ANAPC11 ARHGEF10 ARK2C ATP5MF ATP5MJ ATP5PO BANF1 BCL9 BEX3 CBX1 CBX2 CDC25A CDC25C CDH2 CENPV CENPW CFAP251 CHCHD1 CHEK1 CKS1B CLSPN CNIH4
COL4A2 COL4A5 COPS6 COX6A1 COX6B1 COX7C COX8A COXFA4 CSRP2 DBN1 DDAH2 DHFR DPYSL4 DRG1 EFNB2 ELOB EPHB2 ESM1 FADS1 FANCD2 FEM1A FRAS1 FRZB G6PC3 GDF11
GINS2 GLI3 GMNN GREB1L GRPR HACD3 HEY1 HIC2 HMGB3 HMX1 HNRNPA1 IGDCC3 IGF2BP1 IGF2BP3 IL17RD ILDR2 ISYNA1 JAM3 KDM1A KIF26A KIF2C KIF4A KLHL23 KNOP1 LAPTM4B
LGR4 LIN28B LRP2 LRP6 LRRN1 LSM4 MACROH2A2 MAD2L2 MAGED2 MARCKSL1 MDK MEA1 MEST MFAP2 MID1 MIF MIS18A MPDZ MRPL14 MRPL22 MRPL37 MRPL51 MRPS15 MRPS24 MYH10
MYL6B NCAPH NDUFA8 NDUFAB1 NDUFS5 NDUFS6 NDUFS8 NEDD8 NES NEUROD4 NINL NME1 NONO NOVA2 NT5DC2 NTMT1 NUTF2 NXN OIP5 PARD3 PCARE PCBP4 PDCD5 PDHA1 PIN4
POLR2F POLR2I POLR2L POP7 PPT2 PRDX2 PRDX4 PRDX6 PSMA7 PSMB2 PSMB5 PSMB6 PSMB7 PTPN13 RAN RASSF8 RCOR2 RLBP1 RNASEH2A ROR2 RORB RPL36 RPL36A SALL2 SALL4
SEM1 SIVA1 SKP2 SLC16A1 SLC1A7 SLC25A13 SMARCA4 SMARCC1 SMO SNRPC SNRPD1 SNRPD2 SNRPD3 SNRPF SPSB4 SSBP1 STRA13 TBCA TCAF1 TCEAL9 TEAD2 TEAD4 TET1 TICRR TIMM13
TIMM17B TIMM8B TMEM258 TMEM97 TMEM98 TPI1 TRIM24 TRMT112 TSPAN18 TTL TUBB TUBG1 TUSC3 UBE2T UQCC2 UQCR10 UQCRH UQCRQ VANGL2 YWHAE ZIC2 ZIC5 ZNF423 ZNF462 ZNF618

Gene set: Microphthalmia syndromic 7
